Organism: Homo sapiens
Source: Biocyc, Enrichment Map gene sets

Genes (2):
PDXK PNPO

Pathway: pyridoxal 5'-phosphate salvage
Identifier: PLPSAL-PWY-1
